Organism: Canis lupus familiaris
Source: Gene Ontology annotations
Aspect: biological process
Evidence codes: IEA electronic annotation

Genes annotated directly (1):
- TRIM44 (tripartite motif containing 44): involved in, IEA

GO term: negative regulation of protein K48-linked ubiquitination
Any process that stops, prevents or reduces the frequency, rate or extent of K48-linked ubiquitination, a protein ubiquitination process in which a polymer of ubiquitin, formed by linkages between lysine residues at position 48 of the ubiquitin monomers, is added to a protein. K48-linked ubiquitination targets the substrate protein for degradation.
Identifier: GO:0061944
Parent terms: is a regulation of protein K48-linked ubiquitination; is a negative regulation of protein polyubiquitination
Regulates: negatively regulates protein K48-linked ubiquitination
